Organism: Rattus norvegicus
Source: miEAA, GO Annotations indirect mature

microRNAs (15):
rno-miR-133a-5p, rno-miR-141-3p, rno-miR-144-3p, rno-miR-146a-5p, rno-miR-181c-5p, rno-miR-195-5p, rno-miR-199a-5p, rno-miR-203a-3p, rno-miR-21-5p, rno-miR-27a-3p, rno-miR-29a-3p, rno-miR-344b-1-3p, rno-miR-351-3p, rno-miR-378a-3p, rno-miR-499-5p

microRNA set: positive regulation of NIK/NF-kappaB signaling (GO:1901224)
